Organism: Mus musculus
Source: Gene Ontology annotations
Aspect: biological process
Evidence codes: IBA biological aspect of ancestor; IDA direct assay; IEA electronic annotation; ISO sequence orthology

Genes annotated directly (1):
- Dao (D-amino acid oxidase): involved in, IDA PMID:20603179; IBA; IEA; ISO

GO term: D-alanine catabolic process
The chemical reactions and pathways resulting in the breakdown of D-alanine.
Identifier: GO:0055130
Synonyms: (2R)-2-aminopropanoic acid catabolic process
Parent terms: is a D-amino acid catabolic process
